Organism: Homo sapiens
Source: Harmonizome dataset ENCODE Transcription Factor Targets (part 1 of 4)
Set type: transcription factor
Association: target gene-transcription factor associations by binding of transcription factor near transcription start site of gene
Measurement: transcription factor DNA-binding by ChIP-seq

Genes (10902):
A2ML1, A4GALT, A4GNT, AAAS, AACS, AAGAB, AAK1, AAMDC, AAMP, AANAT, AAR2, AARS1, AARS2, AARSD1, AASDH, AASDHPPT, AATF, ABCA1, ABCA10, ABCA11P, ABCA12, ABCA13, ABCA15P, ABCA17P, ABCA2,
ABCA3, ABCA5, ABCA6, ABCA7, ABCA9, ABCB10, ABCB4, ABCB6, ABCB8, ABCB9, ABCC1, ABCC10, ABCC2, ABCC3, ABCC4, ABCC5, ABCD1, ABCD2, ABCD3, ABCD4, ABCE1, ABCF2, ABCF3, ABCG1, ABCG2,
ABCG5, ABCG8, ABHD10, ABHD11, ABHD12, ABHD13, ABHD14A, ABHD14A-ACY1, ABHD14B, ABHD15, ABHD16A, ABHD16B, ABHD17A, ABHD17B, ABHD18, ABHD2, ABHD3, ABHD4, ABHD5, ABHD6, ABHD8, ABI1, ABI2, ABI3, ABI3BP,
ABITRAM, ABL1, ABLIM3, ABO, ABR, ABRACL, ABRAXAS1, ABRAXAS2, ABT1, ABTB2, ABTB3, ACAA1, ACAA2, ACACA, ACAD10, ACAD11, ACAD8, ACAD9, ACADL, ACADM, ACADS, ACADSB, ACAP1, ACAP2, ACAP3,
ACAT1, ACAT2, ACBD3, ACBD4, ACBD5, ACBD6, ACBD7, ACCS, ACD, ACER2, ACER3, ACIN1, ACKR2, ACKR3, ACLY, ACMSD, ACO1, ACO2, ACOT1, ACOT13, ACOT4, ACOT7, ACOT8, ACOT9, ACOX1,
ACOX3, ACP1, ACP2, ACP3, ACP5, ACP6, ACRBP, ACSBG2, ACSF2, ACSF3, ACSL1, ACSL3, ACSL4, ACSL5, ACSM1, ACSM3, ACSM4, ACSS2, ACTA2, ACTB, ACTC1, ACTL10, ACTL6A, ACTL6B, ACTL8,
ACTMAP, ACTN1, ACTN3, ACTR10, ACTR1A, ACTR1B, ACTR2, ACTR3, ACTR3B, ACTR3C, ACTR5, ACTR6, ACTR8, ACVR1, ACVR1B, ACVR2A, ACVR2B, ACVRL1, ACY1, ACYP1, ACYP2, ADA, ADAM10, ADAM15, ADAM17,
ADAM19, ADAM2, ADAM20, ADAM22, ADAM33, ADAM3A, ADAM5, ADAM8, ADAM9, ADAMTS1, ADAMTS10, ADAMTS13, ADAMTS14, ADAMTS15, ADAMTS16, ADAMTS17, ADAMTS2, ADAMTS3, ADAMTS4, ADAMTS6, ADAMTS7, ADAMTS8, ADAMTSL4, ADAMTSL5, ADAP1,
ADAR, ADARB1, ADARB2, ADAT1, ADAT2, ADAT3, ADCK1, ADCK5, ADCY2, ADCY3, ADCY4, ADCY7, ADD1, ADD3, ADGRB1, ADGRB3, ADGRD1, ADGRE3, ADGRE5, ADGRF3, ADGRG3, ADGRG5, ADGRG6, ADGRL1, ADGRL3,
ADGRV1, ADH5, ADHFE1, ADI1, ADIPOR1, ADIPOR2, ADIRF, ADISSP, ADK, ADM2, ADNP, ADNP2, ADO, ADORA2B, ADPGK, ADPRH, ADPRM, ADPRS, ADRA1A, ADRA1D, ADRA2B, ADRB1, ADRB3, ADRM1, ADSL,
ADSS2, ADTRP, AEBP2, AEN, AFDN, AFDN-DT, AFF1, AFF4, AFG1L, AFG2A, AFG2B, AFG3L2, AFMID, AFTPH, AGA, AGAP3, AGBL3, AGBL4, AGBL5, AGER, AGFG1, AGFG2, AGGF1, AGK, AGL,
AGO1, AGO2, AGO3, AGPAT1, AGPAT2, AGPAT3, AGPAT4, AGPAT5, AGPS, AGRN, AGTRAP, AHCTF1, AHCY, AHCYL1, AHCYL2, AHI1, AHI1-DT, AHNAK2, AHR, AHSA1, AHSA2P, AHSP, AICDA, AIDA, AIF1,
AIF1L, AIFM1, AIG1, AIM2, AIMP1, AIMP2, AIP, AIPL1, AIRIM, AIRN, AJM1, AJUBA, AK2, AK3, AK4, AK7, AK8, AK9, AKAP1, AKAP10, AKAP11, AKAP12, AKAP13, AKAP14, AKAP17A,
AKAP3, AKAP6, AKAP7, AKAP8, AKAP8L, AKAP9, AKIP1, AKIRIN1, AKIRIN2, AKNA, AKNAD1, AKR1A1, AKR1B10, AKR1D1, AKR1E2, AKR7A2, AKR7A2P1, AKT1S1, AKT2, AKT3, AKTIP, ALAD, ALAS1, ALDH16A1, ALDH18A1,
ALDH1A1, ALDH1A2, ALDH1B1, ALDH1L2, ALDH2, ALDH3B1, ALDH4A1, ALDH5A1, ALDH6A1, ALDH7A1, ALDH9A1, ALDOA, ALG10, ALG10B, ALG11, ALG12, ALG13, ALG14, ALG2, ALG3, ALG5, ALG6, ALG8, ALG9, ALKBH1,
ALKBH2, ALKBH3, ALKBH4, ALKBH5, ALKBH7, ALKBH8, ALLC, ALMS1, ALOX12, ALOX5, ALOXE3, ALPG, ALPK1, ALPK2, ALPL, ALS2, ALX4, ALYREF, AMACR, AMBRA1, AMD1, AMD1P2, AMDHD1, AMDHD2, AMFR,
AMHR2, AMIGO1, AMIGO2, AMMECR1, AMMECR1L, AMN1, AMOTL1, AMPD2, AMZ1, AMZ2, AMZ2P1, ANAPC1, ANAPC10, ANAPC11, ANAPC13, ANAPC15, ANAPC16, ANAPC2, ANAPC4, ANAPC5, ANAPC7, ANG, ANGEL1, ANGEL2, ANGPTL4,
ANGPTL6, ANGPTL7, ANK1, ANK2, ANK3, ANKAR, ANKEF1, ANKFY1, ANKH, ANKHD1, ANKHD1-EIF4EBP3, ANKIB1, ANKLE1, ANKMY2, ANKRA2, ANKRD1, ANKRD10, ANKRD11, ANKRD12, ANKRD13A, ANKRD13B, ANKRD13C, ANKRD13C-DT, ANKRD13D, ANKRD17,
ANKRD18DP, ANKRD2, ANKRD24, ANKRD26, ANKRD27, ANKRD28, ANKRD29, ANKRD30BL, ANKRD31, ANKRD33B, ANKRD34A, ANKRD34C, ANKRD35, ANKRD36B, ANKRD37, ANKRD39, ANKRD40, ANKRD42, ANKRD44, ANKRD45, ANKRD46, ANKRD49, ANKRD50, ANKRD54, ANKRD6,
ANKRD63, ANKRD65, ANKRD7, ANKS1A, ANKS3, ANLN, ANO10, ANO6, ANO8, ANP32A, ANP32B, ANP32E, ANPEP, ANTKMT, ANTXR1, ANTXR2, ANXA11, ANXA2, ANXA2P2, ANXA2R, ANXA3, ANXA4, ANXA5, ANXA7, ANXA9,
AOAH, AOPEP, AOX1, AP1AR, AP1B1, AP1G1, AP1G2, AP1M1, AP1M2, AP1S1, AP1S2, AP1S3, AP2A1, AP2A2, AP2B1, AP2M1, AP2S1, AP3B1, AP3D1, AP3M1, AP3M2, AP3S1, AP3S2, AP4B1, AP4E1,
AP4M1, AP4S1, AP5M1, AP5S1, AP5Z1, APAF1, APBA1, APBA3, APBB2, APBB3, APC, APC2, APCDD1L, APEH, APEX2, APH1A, APH1B, API5, APIP, APLF, APLNR, APLP1, APLP2, APMAP, APOA4,
APOA5, APOBEC3B, APOBEC3C, APOBEC3D, APOBEC3H, APOBR, APOC1, APOC4, APOC4-APOC2, APOD, APOE, APOF, APOL2, APOL6, APOLD1, APOM, APOO, APP, APPBP2, APPL1, APPL2, APRT, APTX, AQP10, AQP4,
AQP6, AQP7, AQP8, AQP9, AQR, ARAF, ARAP1, ARAP2, ARB2A, ARB2BP, ARCN1, AREL1, ARF1, ARF3, ARF4, ARF5, ARF6, ARFGAP1, ARFGAP2, ARFGAP3, ARFGEF1, ARFGEF2, ARFIP1, ARFIP2, ARFRP1,
ARG2, ARGLU1, ARHGAP1, ARHGAP10, ARHGAP11A, ARHGAP11B, ARHGAP12, ARHGAP15, ARHGAP17, ARHGAP18, ARHGAP19, ARHGAP19-SLIT1, ARHGAP20, ARHGAP21, ARHGAP22, ARHGAP23, ARHGAP24, ARHGAP25, ARHGAP26, ARHGAP27, ARHGAP31, ARHGAP39, ARHGAP4, ARHGAP40, ARHGAP42,
ARHGAP45, ARHGAP5, ARHGAP5-AS1, ARHGAP9, ARHGDIA, ARHGDIB, ARHGEF1, ARHGEF10, ARHGEF11, ARHGEF12, ARHGEF15, ARHGEF16, ARHGEF17, ARHGEF2, ARHGEF25, ARHGEF26, ARHGEF26-AS1, ARHGEF3, ARHGEF39, ARHGEF4, ARHGEF40, ARHGEF6, ARID1A, ARID1B, ARID2,
ARID3A, ARID3B, ARID3C, ARID4A, ARID4B, ARID5A, ARID5B, ARIH1, ARIH2, ARIH2OS, ARK2N, ARL1, ARL10, ARL13A, ARL13B, ARL14EP, ARL15, ARL16, ARL2, ARL2-SNX15, ARL2BP, ARL3, ARL4A, ARL5A, ARL5B,
ARL5C, ARL6, ARL6IP1, ARL6IP4, ARL6IP5, ARL6IP6, ARL8A, ARL8B, ARMC1, ARMC10, ARMC12, ARMC5, ARMC6, ARMC7, ARMC8, ARMCX3, ARMCX4, ARMCX5, ARMCX5-GPRASP2, ARMCX6, ARMH1, ARMH3, ARNT, ARNT2, ARPC1A,
ARPC1B, ARPC2, ARPC3, ARPC4, ARPC4-TTLL3, ARPC5, ARPC5L, ARPP19, ARPP21, ARRB1, ARRB2, ARRDC1-AS1, ARRDC2, ARRDC3, ARRDC4, ARRDC5, ARSB, ARSG, ARSK, ART1, ART3, ART5, ARTN, ARV1, ARVCF,
ARX, AS3MT, ASAH1, ASAH2B, ASAP1, ASAP1-IT1, ASAP2, ASB1, ASB12, ASB13, ASB15, ASB16, ASB16-AS1, ASB2, ASB3, ASB4, ASB6, ASB7, ASB8, ASB9, ASB9P1, ASCC1, ASCC2, ASCC3, ASCL1,
ASCL4, ASF1A, ASF1B, ASGR1, ASGR2, ASH1L, ASH2L, ASIC1, ASIC4, ASL, ASNS, ASNSD1, ASPH, ASPM, ASPSCR1, ASRGL1, ASTL, ASXL1, ASXL2, ASZ1, ATAD1, ATAD2, ATAD2B, ATAD3A, ATAD3B,
ATAD3C, ATAD5, ATCAY, ATE1, ATF1, ATF2, ATF3, ATF4, ATF5, ATF6, ATF6B, ATF7, ATF7IP, ATF7IP2, ATG10, ATG101, ATG12, ATG13, ATG14, ATG16L1, ATG16L2, ATG2A, ATG2B, ATG3, ATG4A,
ATG4B, ATG4C, ATG4D, ATG5, ATG7, ATIC, ATL1, ATL2, ATL3, ATM, ATMIN, ATOH1, ATOSA, ATOSB, ATOX1, ATP10D, ATP11A, ATP11B, ATP12A, ATP13A1, ATP13A2, ATP13A3, ATP13A4, ATP1A1, ATP1A1-AS1,
ATP1B1, ATP1B2, ATP1B3, ATP2A2, ATP2A3, ATP2B1, ATP2B4, ATP2C1, ATP5F1A, ATP5F1B, ATP5F1C, ATP5F1D, ATP5F1E, ATP5IF1, ATP5MC1, ATP5MC2, ATP5MC3, ATP5ME, ATP5MF, ATP5MF-PTCD1, ATP5MG, ATP5MGL, ATP5MJ, ATP5PB, ATP5PD,
ATP5PF, ATP5PO, ATP6AP1, ATP6V0A1, ATP6V0A2, ATP6V0A4, ATP6V0B, ATP6V0C, ATP6V0CP3, ATP6V0D1, ATP6V0E1, ATP6V0E2, ATP6V1A, ATP6V1B2, ATP6V1C1, ATP6V1D, ATP6V1E1, ATP6V1F, ATP6V1G1, ATP6V1G2, ATP6V1H, ATP7A, ATP7B, ATP8A1, ATP8B2,
ATP8B3, ATP8B4, ATP9A, ATP9B, ATPAF1, ATPAF2, ATPSCKMT, ATR, ATRAID, ATRIP, ATRN, ATRNL1, ATRX, ATXN1, ATXN10, ATXN1L, ATXN2, ATXN2L, ATXN3, ATXN7, ATXN7L1, ATXN7L2, ATXN7L3, ATXN7L3B, AUH,
AUNIP, AUP1, AURKA, AURKAIP1, AURKB, AUTS2, AVEN, AVIL, AVL9, AVPI1, AVPR1B, AVPR2, AXDND1, AXIN1, AXIN2, AXL, AZGP1, AZI2, AZIN1, AZIN2, B2M, B3GALNT2, B3GALT4, B3GALT6, B3GAT2,
B3GAT3, B3GLCT, B3GNT1, B3GNT2, B3GNT4, B3GNT5, B3GNT7, B3GNT8, B4GALNT1, B4GALNT2, B4GALNT3, B4GALT1, B4GALT3, B4GALT4, B4GALT5, B4GALT7, B9D1, B9D2, BABAM1, BABAM2, BACC1, BACE1, BACH1, BACH2, BAD,
BAG2, BAG3, BAG4, BAG5, BAGE, BAGE2, BAGE3, BAGE4, BAGE5, BAHCC1, BAHD1, BAIAP2L1, BAIAP3, BAK1, BAMBI, BANF1, BANK1, BANP, BAP1, BARD1, BARHL1, BARHL2, BASP1, BASP1-AS1, BATF,
BATF2, BATF3, BAX, BAZ1A, BAZ1B, BAZ2A, BAZ2B, BBC3, BBIP1, BBLN, BBOF1, BBS1, BBS10, BBS12, BBS4, BBS5, BBS7, BBS9, BBX, BCAM, BCAP29, BCAP31, BCAR1, BCAR3, BCAR4,
BCAS1, BCAS2, BCAS4, BCAT1, BCAT2, BCHE, BCKDHA, BCKDHB, BCKDK, BCL10, BCL11A, BCL11B, BCL2, BCL2A1, BCL2L1, BCL2L10, BCL2L11, BCL2L12, BCL2L13, BCL2L2, BCL2L2-PABPN1, BCL3, BCL6, BCL6B, BCL7A,
BCL7B, BCL7C, BCL9, BCL9L, BCLAF1, BCLAF3, BCO1, BCO2, BCOR, BCORL1, BCR, BCRP2, BCS1L, BDKRB1, BDNF-AS, BDP1, BECN1, BEND3, BEND4, BEND6, BEST1, BEST2, BEST4, BET1, BET1L,
BEX3, BEX4, BFAR, BFSP1, BHLHA9, BHLHE40, BHLHE41, BICD1, BICD2, BICDL2, BICDL3P, BICRA, BID, BIN2, BIN3, BIRC2, BIRC3, BIRC5, BIRC6, BIVM, BKGD, BLCAP, BLK, BLM, BLMH,
BLNK, BLOC1S1, BLOC1S1-RDH5, BLOC1S2, BLOC1S3, BLOC1S4, BLOC1S5, BLOC1S5-TXNDC5, BLOC1S6, BLTP1, BLTP2, BLVRA, BLVRB, BLZF1, BMAL1, BMF, BMI1, BMP1, BMP2K, BMP4, BMP8A, BMP8B, BMPR1A, BMPR2, BMS1,
BMS1P4, BMX, BNC1, BNIP1, BNIP2, BNIP3, BNIP3L, BNIP5, BOD1, BOD1L1, BOK, BOK-AS1, BOLA2, BOLA3, BOLA3-DT, BOP1, BORA, BORCS5, BORCS6, BORCS7, BORCS7-ASMT, BORCS8, BORCS8-MEF2B, BPGM, BPHL,
BPNT1, BPTF, BRAF, BRAP, BRAT1, BRCA1, BRCA2, BRD10, BRD3, BRD3OS, BRD4, BRD7, BRD8, BRD9, BRF1, BRF2, BRI3BP, BRICD5, BRIP1, BRIX1, BRK1, BRME1, BRMS1, BRMS1L, BROX,
BRPF1, BRPF3, BRWD1, BRWD1-AS1, BRWD3, BSCL2, BSDC1, BSG, BST2, BTAF1, BTBD1, BTBD10, BTBD17, BTBD18, BTBD19, BTBD2, BTBD7, BTBD8, BTBD9, BTC, BTD, BTF3, BTF3L4, BTG1, BTG2,
BTG3, BTK, BTLA, BTN1A1, BTN2A1, BTN2A2, BTN3A1, BTN3A2, BTNL10P, BTRC, BUB1, BUB1B, BUB3, BUD13, BUD31, BYSL, BZW1, BZW2, C10orf120, C10orf71, C10orf88, C10orf95, C11orf21, C11orf24, C11ORF48,
C11orf58, C11orf65, C11orf68, C11orf71, C11orf86, C11orf91, C12orf42, C12orf43, C12orf57, C12orf60, C14orf119, C14orf180, C14orf39, C14orf93, C15orf40, C15orf61, C16orf46, C16orf54, C16orf86, C16orf95, C17orf100, C17orf58, C17orf75, C17orf78, C18ORF21,
C18orf32, C18orf54, C19orf12, C19orf25, C19orf33, C19orf38, C19orf44, C19orf47, C19orf48P, C19orf53, C19orf73, C19orf81, C1D, C1GALT1, C1GALT1C1, C1orf105, C1orf116, C1orf122, C1orf159, C1orf162, C1orf174, C1orf185, C1orf198, C1orf216, C1orf220,
C1orf226, C1orf35, C1orf50, C1orf52, C1orf53, C1orf54, C1orf56, C1orf74, C1QBP, C1QC, C1QL3, C1QTNF1, C1R, C1RL, C1RL-AS1, C20orf144, C20orf202, C20orf203, C20orf96, C21orf58, C21orf91, C22orf15, C22orf23, C22orf39, C22orf46P,
C2CD2, C2CD2L, C2CD3, C2CD4A, C2CD5, C2orf15, C2orf42, C2orf68, C2orf69, C2orf76, C2orf80, C2orf81, C3, C3AR1, C3orf18, C3orf38, C3orf80, C4BPB, C4orf33, C4orf36, C4orf46, C5AR1, C5AR2, C5orf15, C5orf22,
C5orf24, C5orf34, C5orf47, C5orf63, C6orf120, C6orf132, C6orf141, C6orf47, C6orf52, C6orf62, C6orf89, C7, C7orf25, C8G, C8orf34, C8orf44, C8orf44-SGK3, C8orf74, C8orf76, C8orf82, C9orf153, C9orf163, C9orf40, C9orf43, C9orf72,
C9orf78, C9orf85, CA1, CA11, CA12, CA13, CA14, CA2, CA3, CA4, CA5B, CA5BP1, CA8, CAAP1, CAB39, CAB39L, CABCOCO1, CABIN1, CABLES2, CABP1, CABYR, CACFD1, CACNA1A, CACNA1E, CACNA1F,
CACNA1S, CACNA2D4, CACNB3, CACNB4, CACNG5, CACNG8, CACTIN, CACUL1, CACYBP, CAD, CADM1, CADPS, CAGE1, CAHM, CALB1, CALB2, CALCOCO1, CALCOCO2, CALCRL, CALHM1, CALHM2, CALHM6, CALM1, CALM2, CALM3,
CALML4, CALML6, CALR, CALR3, CALU, CAMK1, CAMK1D, CAMK1G, CAMK2A, CAMK2B, CAMK2D, CAMK2G, CAMK2N1, CAMKK1, CAMKK2, CAMKMT, CAMLG, CAMP, CAMSAP1, CAMSAP2, CAMTA1, CAMTA2, CAND1, CAND2, CANT1,
CANX, CAP1, CAPG, CAPN1, CAPN10, CAPN11, CAPN12, CAPN15, CAPN5, CAPN7, CAPN8, CAPNS1, CAPRIN1, CAPRIN2, CAPS2, CAPZA1, CAPZA2, CAPZB, CARD11, CARD19, CARD6, CARD8, CARD8-AS1, CARD9, CARF,
CARHSP1, CARINH, CARM1, CARMIL1, CARMIL2, CARMIL3, CARNMT1, CARNS1, CARS1, CARS2, CASC2, CASC3, CASD1, CASK, CASKIN1, CASKIN2, CASP1, CASP10, CASP2, CASP3, CASP4, CASP6, CASP7, CASP8, CASP8AP2,
CASP9, CASR, CASS4, CAST, CASTOR2, CASZ1, CAT, CATIP, CATSPER2, CATSPER2P1, CATSPER4, CATSPERB, CATSPERD, CATSPERE, CATSPERG, CAV1, CAV2, CAVIN3, CBFA2T2, CBFA2T3, CBFB, CBL, CBLB, CBLL1, CBLN1,
CBLN3, CBR1, CBR3, CBR4, CBS, CBX1, CBX2, CBX3, CBX3P2, CBX4, CBX5, CBX6, CBX7, CBX8, CBY1, CBY2, CBY3, CC2D1A, CC2D1B, CC2D2A, CC2D2B, CCAR1, CCAR2, CCDC102A, CCDC102B,
CCDC106, CCDC107, CCDC110, CCDC112, CCDC116, CCDC117, CCDC12, CCDC120, CCDC121, CCDC122, CCDC124, CCDC126, CCDC127, CCDC13, CCDC134, CCDC137, CCDC138, CCDC14, CCDC141, CCDC142, CCDC144BP, CCDC146, CCDC148, CCDC15, CCDC150,
CCDC157, CCDC159, CCDC160, CCDC162P, CCDC163, CCDC167, CCDC17, CCDC170, CCDC171, CCDC174, CCDC18, CCDC180, CCDC183, CCDC184, CCDC186, CCDC191, CCDC22, CCDC24, CCDC25, CCDC28A, CCDC30, CCDC32, CCDC34, CCDC38, CCDC39,
CCDC42, CCDC47, CCDC50, CCDC51, CCDC57, CCDC59, CCDC6, CCDC60, CCDC61, CCDC62, CCDC63, CCDC66, CCDC69, CCDC7, CCDC71, CCDC71L, CCDC74B, CCDC77, CCDC8, CCDC80, CCDC82, CCDC83, CCDC85A, CCDC85B, CCDC86,
CCDC87, CCDC88A, CCDC88B, CCDC88C, CCDC9, CCDC90B, CCDC92, CCDC93, CCDC97, CCDC9B, CCER2, CCIN, CCL1, CCL2, CCL22, CCL24, CCL25, CCL26, CCL27, CCL3, CCL4, CCL5, CCL7, CCM2, CCN1,
CCN2, CCNA2, CCNB1, CCNB1IP1, CCNB2, CCNC, CCND2, CCND3, CCNDBP1, CCNE1, CCNE2, CCNF, CCNG1, CCNG2, CCNH, CCNI, CCNI2, CCNJ, CCNK, CCNL1, CCNL2, CCNP, CCNQ, CCNQP1, CCNT1,
CCNT2, CCP110, CCPG1, CCR1, CCR10, CCR2, CCR4, CCR5, CCR7, CCR8, CCRL2, CCS, CCSAP, CCSER2, CCT2, CCT3, CCT4, CCT5, CCT6A, CCT6A2P, CCT6A3P, CCT6B, CCT7, CCT8, CCT8L2,
CCZ1, CD101, CD109, CD14, CD160, CD164, CD180, CD1A, CD200, CD200R1, CD22, CD226, CD24, CD244, CD27, CD274, CD28, CD2AP, CD2BP2, CD300A, CD300LB, CD300LD, CD300LF, CD300LG, CD320,
CD33, CD37, CD38, CD3D, CD3G, CD40, CD46, CD47, CD48, CD52, CD53, CD55, CD58, CD59, CD6, CD63, CD68, CD69, CD70, CD72, CD74, CD79A, CD79B, CD80, CD82,
CD83, CD8A, CD96, CD99P1, CDADC1, CDAN1, CDC123, CDC14A, CDC14B, CDC20, CDC20B, CDC23, CDC25A, CDC25B, CDC25C, CDC26, CDC27, CDC34, CDC37, CDC37L1, CDC40, CDC42, CDC42BPA, CDC42BPG, CDC42EP1,
CDC42EP2, CDC42EP3, CDC42EP4, CDC42SE1, CDC42SE2, CDC45, CDC5L, CDC6, CDC7, CDC73, CDCA2, CDCA3, CDCA4, CDCA5, CDCA7, CDCA7L, CDCA8, CDCP1, CDCP2, CDH1, CDH10, CDH11, CDH12, CDH13, CDH17,
CDH24, CDH3, CDH5, CDH6, CDHR2, CDIN1, CDIPT, CDK1, CDK10, CDK11A, CDK11B, CDK12, CDK13, CDK14, CDK15, CDK16, CDK17, CDK19, CDK2AP1, CDK2AP2, CDK3, CDK4, CDK5, CDK5R1, CDK5R2,
CDK5RAP1, CDK5RAP2, CDK5RAP3, CDK6, CDK7, CDK8, CDK9, CDKAL1, CDKL1, CDKL3, CDKL4, CDKL5, CDKN1B, CDKN1C, CDKN2A, CDKN2AIP, CDKN2C, CDKN2D, CDKN3, CDNF, CDO1, CDON, CDPF1, CDR2, CDR2L,
CDRT15P3, CDS2, CDT1, CDV3, CDX1, CDYL2, CEACAM1, CEACAM18, CEACAM8, CEBPA, CEBPB, CEBPD, CEBPE, CEBPG, CEBPZ, CECR2, CECR3, CECR7, CEL, CELA2A, CELA2B, CELF1, CELF2, CELF4, CELF5,
CELF6, CELSR2, CELSR3, CEMP1, CENATAC, CENPA, CENPB, CENPC, CENPE, CENPF, CENPH, CENPK, CENPL, CENPM, CENPN, CENPO, CENPP, CENPQ, CENPS, CENPS-CORT, CENPT, CENPU, CENPV, CEP104, CEP112,
CEP120, CEP128, CEP131, CEP135, CEP15, CEP162, CEP164, CEP170, CEP19, CEP192, CEP20, CEP250, CEP290, CEP295, CEP350, CEP41, CEP43, CEP44, CEP55, CEP57, CEP57L1, CEP63, CEP68, CEP70, CEP72,
CEP76, CEP78, CEP83, CEP85, CEP85L, CEP89, CEP95, CEP97, CEPT1, CERCAM, CERKL, CERS1, CERS2, CERS4, CERS5, CERS6, CERT1, CES1, CES2, CES3, CES4A, CETN2, CETN3, CETN4P, CFAP107,
CFAP141, CFAP184, CFAP20, CFAP210, CFAP221, CFAP263, CFAP276, CFAP298, CFAP299, CFAP36, CFAP410, CFAP418, CFAP43, CFAP45, CFAP46, CFAP52, CFAP53, CFAP57, CFAP58, CFAP61, CFAP68, CFAP69, CFAP73, CFAP74, CFAP77,
CFAP90, CFAP95, CFAP97, CFAP97D1, CFD, CFDP1, CFI, CFL1, CFL1P1, CFL2, CFLAR, CFLAR-AS1, CFP, CGA, CGAS, CGB1, CGB2, CGGBP1, CGNL1, CGREF1, CGRRF1, CH25H, CHAC2, CHADL, CHAF1A,
CHAF1B, CHAT, CHCHD1, CHCHD10, CHCHD2, CHCHD3, CHCHD4, CHCHD5, CHCHD6, CHCHD7, CHCT1, CHD1, CHD1L, CHD2, CHD3, CHD4, CHD6, CHD7, CHD8, CHD9, CHEK1, CHEK2, CHERP, CHFR, CHGB,
CHI3L1, CHIC1, CHIC2, CHID1, CHKA, CHKB, CHL1, CHLSN, CHMP1A, CHMP1B, CHMP2A, CHMP2B, CHMP3, CHMP4A, CHMP4B, CHMP4C, CHMP6, CHMP7, CHN1, CHN2, CHP1, CHPF, CHPF2, CHPT1, CHRAC1,
CHRM4, CHRM5, CHRNA10, CHRNA5, CHRNB4, CHST10, CHST11, CHST12, CHST13, CHST14, CHST2, CHST5, CHST7, CHSY1, CHTF18, CHTF8, CHTOP, CHUK, CHURC1, CHURC1-FNTB, CIAO1, CIAO2A, CIAO2B, CIAO3, CIAPIN1,
CIART, CIB1, CIB2, CIC, CIDEA, CIDEC, CIDECP1, CILK1, CILP, CIMAP1B, CIMAP1C, CIMAP1D, CIMAP2, CIMAP3, CIMIP5, CIMIP6, CIP2A, CIPC, CIRBP, CIRBP-AS1, CIROZ, CIRSR, CISD1, CISD2, CISD3,
CISH, CIT, CITED1, CITED2, CITED4, CIZ1, CKAP2, CKAP2L, CKAP5, CKB, CKLF, CKLF-CMTM1, CKS1B, CKS2, CLASP1, CLASP2, CLASRP, CLBA1, CLCA4, CLCC1, CLCF1, CLCN1, CLCN2, CLCN3, CLCN5,
CLCN6, CLCN7, CLDN10, CLDN12, CLDN14, CLDN22, CLDN23, CLDN24, CLDN25, CLDN6, CLDND1, CLDND2, CLEC11A, CLEC16A, CLEC17A, CLEC1A, CLEC2D, CLEC2L, CLEC3B, CLEC6A, CLECL1, CLGN, CLHC1, CLIC1, CLIC2,
CLIC4, CLIC6, CLINT1, CLIP1, CLIP2, CLIP3, CLIP4, CLK1, CLK2, CLK3, CLK4, CLMN, CLN3, CLN5, CLN6, CLN8, CLNS1A, CLOCK, CLP1, CLPB, CLPP, CLPSL2, CLPTM1, CLPTM1L, CLPX,
CLSPN, CLSTN3, CLTA, CLTB, CLTC, CLTCL1, CLU, CLUH, CLUHP3, CLUL1, CLYBL, CMAHP, CMAS, CMBL, CMC1, CMC2, CMIP, CMKLR1, CMPK1, CMPK2, CMSS1, CMTM3, CMTM4, CMTM6, CMTR1,
CMTR2, CNBD2, CNBP, CNDP1, CNDP2, CNEP1R1, CNGA1, CNIH1, CNIH4, CNKSR1, CNKSR3, CNN2, CNNM2, CNNM3, CNNM4, CNOT1, CNOT10, CNOT11, CNOT2, CNOT3, CNOT4, CNOT6, CNOT6L, CNOT7, CNOT8,
CNOT9, CNP, CNPPD1, CNPY1, CNPY2, CNPY3, CNPY4, CNR2, CNRIP1, CNST, CNTD1, CNTN1, CNTN6, CNTNAP1, CNTNAP2, CNTROB, COA1, COA3, COA4, COA5, COA6, COA7, COA8, COASY, COBLL1,
COCH, COG1, COG2, COG3, COG4, COG5, COG7, COG8, COIL, COL10A1, COL11A1, COL12A1, COL14A1, COL16A1, COL19A1, COL1A1, COL20A1, COL23A1, COL26A1, COL4A5, COL4A6, COL6A2, COL6A4P1, COL6A5, COL7A1,
COL8A2, COL9A2, COLEC11, COLGALT1, COLGALT2, COMMD1, COMMD10, COMMD2, COMMD3, COMMD3-BMI1, COMMD4, COMMD6, COMMD7, COMMD8, COMMD9, COMT, COMTD1, COP1, COPA, COPB1, COPB2, COPE, COPG1, COPG2, COPRS,
COPS2, COPS3, COPS4, COPS5, COPS6, COPS7A, COPS7B, COPS8, COPS9, COPZ1, COPZ2, COQ10A, COQ10B, COQ2, COQ3, COQ4, COQ5, COQ6, COQ7, COQ8A, COQ8B, COQ9, CORO1B, CORO1C, CORO2A,
CORO7, CORO7-PAM16, COTL1, COX10, COX11, COX14, COX15, COX16, COX17, COX18, COX19, COX20, COX4I1, COX5A, COX5B, COX6A1, COX6B1, COX6C, COX7A1, COX7A2, COX7A2L, COX7B, COX7C, COX8A, COXFA4,
COXFA4L2, COXFA4L3, CPA1, CPA3, CPA6, CPAP, CPD, CPE, CPEB1, CPEB2, CPEB3, CPEB4, CPED1, CPLANE1, CPLANE2, CPLX2, CPN2, CPNE1, CPNE2, CPNE3, CPNE4, CPNE5, CPNE7, CPNE8, CPOX,
CPPED1, CPQ, CPS1, CPSF1, CPSF2, CPSF3, CPSF4, CPSF6, CPSF7, CPT1C, CPT2, CPZ, CR1L, CR2, CRACD, CRACR2A, CRADD, CRB2, CRB3, CRBN, CRCP, CREB1, CREB3, CREB3L1, CREB3L2,
CREB3L3, CREB3L4, CREB5, CREBBP, CREBL2, CREBRF, CREBZF, CREG1, CRELD1, CRELD2, CREM, CRIM1, CRIP1, CRISP1, CRISP2, CRK, CRKL, CRLF2, CRLF3, CRLS1, CRNDE, CRNKL1, CROCC, CROCCP2, CROCCP3,
CROT, CRPPA, CRTAP, CRTC1, CRTC2, CRTC3, CRX, CRY1, CRY2, CRYBA2, CRYBB2P1, CRYBG1, CRYGN, CRYL1, CRYM, CRYZ, CRYZL1, CS, CSAD, CSAG1, CSDE1, CSE1L, CSF1, CSF1R, CSF2,
CSF2RB, CSF2RBP1, CSF3, CSGALNACT2, CSK, CSKMT, CSMD3, CSNK1A1, CSNK1D, CSNK1G1, CSNK1G2, CSNK1G3, CSNK2A1, CSNK2A2, CSPP1, CSRNP1, CSRNP2, CST3, CST9L, CSTB, CSTF1, CSTF2T, CSTF3, CSTL1, CSTPP1,
CT45A6, CT62, CTBP2, CTBS, CTC1, CTCF, CTCFL, CTDNEP1, CTDP1, CTDSP1, CTDSP2, CTDSPL, CTDSPL2, CTH, CTHRC1, CTIF, CTNNA1, CTNNA3, CTNNB1, CTNNBIP1, CTNNBL1, CTNND1, CTNS, CTPS1, CTPS2,
CTR9, CTSA, CTSB, CTSC, CTSD, CTSH, CTSL, CTSO, CTSS, CTSV, CTSZ, CTTN, CTTNBP2, CTTNBP2NL, CTU1, CTU2, CTXN1, CUBN, CUEDC1, CUEDC2, CUL1, CUL2, CUL3, CUL4A, CUL5,
CUL7, CUL9, CUTA, CUTC, CUX1, CWC15, CWC22, CWC25, CWC27, CWF19L1, CWH43, CX3CL1, CXCL1, CXCL12, CXCL2, CXCL3, CXCR2, CXCR3, CXCR4, CXCR5, CXorf58, CXorf66, CXXC1, CXXC1P1, CXXC4,
CXXC5, CYB561, CYB561A3, CYB561D1, CYB561D2, CYB5B, CYB5D1, CYB5D2, CYB5R1, CYB5R2, CYB5R3, CYB5R4, CYB5R5, CYBA, CYBC1, CYBRD1, CYC1, CYCS, CYGB, CYLD, CYP11A1, CYP1B1, CYP20A1, CYP26A1, CYP27B1,
CYP2R1, CYP2W1, CYP39A1, CYP3A5, CYP46A1, CYP4V2, CYP4X1, CYP51A1, CYP7B1, CYREN, CYRIA, CYRIB, CYS1, CYSRT1, CYSTM1, CYTH1, CYTH2, CYTH3, CYTH4, CYTIP, CYTL1, CYTOR, CZIB, D2HGDH, DAAM1,
DAB2, DACT1, DACT2, DACT3, DAD1, DAG1, DAGLB, DALRD3, DANCR, DAND5, DAO, DAP, DAP3, DAPK1, DAPK2, DAPK3, DAPP1, DARS2, DAXX, DAZAP1, DAZAP2, DBF4, DBF4B, DBI, DBIL5P,
DBN1, DBNL, DBP, DBR1, DBT, DCAF10, DCAF11, DCAF12, DCAF13, DCAF15, DCAF16, DCAF17, DCAF4, DCAF5, DCAF6, DCAF7, DCAF8, DCAKD, DCBLD1, DCBLD2, DCDC1, DCDC2C, DCK, DCLK2, DCLRE1A,
DCLRE1B, DCLRE1C, DCP1A, DCP1B, DCP2, DCPH1, DCPS, DCTD, DCTN1, DCTN4, DCTN5, DCTN6, DCTPP1, DCUN1D1, DCUN1D2, DCUN1D3, DCUN1D4, DCUN1D5, DCXR, DDA1, DDAH1, DDAH2, DDB1, DDB2, DDHD1,
DDHD2, DDI2, DDIAS, DDIT3, DDIT4, DDO, DDOST, DDR1, DDR2, DDX1, DDX10, DDX11L2, DDX17, DDX18, DDX19A, DDX19B, DDX20, DDX21, DDX23, DDX24, DDX25, DDX27, DDX28, DDX31, DDX39A,
DDX39B, DDX3X, DDX3Y, DDX4, DDX41, DDX42, DDX43, DDX46, DDX47, DDX49, DDX5, DDX50, DDX51, DDX52, DDX54, DDX55, DDX56, DDX59, DDX6, DDX60, DDX60L, DEAF1, DECR1, DECR2, DEDD,
DEDD2, DEF6, DEF8, DEFB1, DEFB129, DEFB133, DEGS1, DEGS2, DEK, DELE1, DENND10, DENND10P1, DENND11, DENND1B, DENND1C, DENND2A, DENND2C, DENND2D, DENND3, DENND4A, DENND4B, DENND4C, DENND5A, DENND5B, DENND6A,
DENND6B, DENR, DEPDC1B, DEPDC4, DEPDC5, DEPDC7, DEPP1, DEPTOR, DERL1, DERL2, DERL3, DES, DESI1, DESI2, DET1, DFFA, DFFB, DGAT1, DGAT2, DGAT2L6, DGCR2, DGCR5, DGCR6, DGCR6L, DGCR8,
DGKA, DGKE, DGKG, DGKH, DGKI, DGKZ, DGUOK, DHCR7, DHDDS, DHFR, DHFR2, DHODH, DHPS, DHRS1, DHRS11, DHRS12, DHRS13, DHRS3, DHRS4, DHRS4-AS1, DHRS7, DHRS7B, DHRSX, DHTKD1, DHX15

Gene list: ZNF384
zinc finger protein 384. This gene encodes a C2H2-type zinc finger protein, which may function as a transcription factor. This gene also contains long CAG trinucleotide repeats that encode consecutive glutamine residues. The protein appears to bind and regulate the promoters of the extracellular matrix genes MMP1, MMP3, MMP7 and COL1A1. Studies in mouse suggest that nuclear matrix transcription factors (NP/NMP4) may be part of a general mechanical pathway that couples cell construction and function during extracellular matrix remodeling. Alternative splicing results in multiple transcript variants. Recurrent rearrangements of this gene with the Ewing's sarcoma gene, EWSR1 on chromosome 22, or with the TAF15 gene on chromosome 17, or with the TCF3 (E2A) gene on chromosome 19, have been observed in acute leukemia. A related pseudogene has been identified on chromosome 7. [provided by RefSeq, Apr 2011] (NCBI Entrez Gene Database, 171017)
Link: http://www.ncbi.nlm.nih.gov/gene/171017
